Transcription factor: SNAI2 (snail family transcriptional repressor 2)
Species: Homo sapiens
Database: ChEA3 tissue library, prostate
Content: genes co-expressed with the factor in samples of this tissue

Co-expressed genes (300):
DSC3, GPR87, SACK1B, PLEK2, SERPINB5, S100A14, ARPC2, S100A2, FERMT1, ITGA6, CAV2, TP63, ANXA8, SERPINB8, DUSP7, GSDMC, GSDME, IL1A, NIPAL4, IFNE, FLRT3, STK17A, INHBA, RND3, ARL4C,
PHLDA1, IL18, ATP5MC1P6, LIMA1, S100A10, SLC31A2, PKP2, DAPP1, IL1RN, AMIGO2, GJB3, PPP1R14C, SOWAHC, ANXA3, TPBG, GJB6, CAPG, NRG1, FGFBP1, KLF5, NFE2L2, PERP, AREG, ITGB6, LAMC2,
IER3, CD44, GJB5, CSTA, PRNP, ANXA8L1, FEZ1, KLF7, FRMD6, ADGRF4, CAPNS2, ST6GALNAC2, SERPINB2, PDLIM1, CLMB, SLC38A5, G0S2, LPAR5, LPCAT2, DSE, S100A16, RAB32, TGFA, MPZL2, FOXQ1,
SH3RF2, SLC2A9, CERS3, MOB3B, VSNL1, ZBED2, RAD51AP2, PLP2, SOX15, TMEM154, S100A11, RAB38, KRT17, LPXN, HBEGF, SOX7, VEGFC, KRT19, ANXA1, BNC1, EFNB1, IL13RA2, SERPINE2, B3GNT5, GJB2,
WNT7A, LYLDT1, SERPINB1, GSTP1, EREG, PRDM1, PPP4R1, TNFAIP3, MYO1B, RGS20, TMEM40, LYPD3, CD59, MMP28, COL17A1, DUSP6, HOXD11, SFN, CLCA2, PTPRZ1, PMAIP1, PLAUR, ELK3, MALL, GNA15,
DRC11, CDK6, PYCARD, FST, VPS4B, ITGA2, ANXA2, PORCN, RNF128, DEPDC7, MET, TFPI2, ARHGEF28, PDLIM4, EPGN, TES, HTR7, FAS, TANK, LAMB3, KDSR, CD55, PPP4R1L, KLK10, IL20RB,
AKIRIN2, CD109, TMEM43, PLCXD2, RTTN, IL36G, ABI1, ECHDC1, ACSL4, STON2, GAPDHP49, EGFR, KRT14, IFNGR1, SLC20A2, BMAL2, SRI, CLDN1, RAC2, PLS3, ETHE1, LGALS3, RAB1A, ITGB4, OCIAD2,
ARSJ, PGAP4, CAST, MMP10, RPSAP52, OSBPL3, KLF10, TNFRSF12A, CXCL1, RARS2, NFKBIA, OAT, ERO1A, KRT16, LGALS9B, PDGFC, NRBF2, DSP, CLTB, CDH3, COL4A6, EDN1, KRT31, STK24, ZNF185,
RPS2P44, HOMER3, CXCL2, TNS4, CAV1, ARHGAP21, SH3BGRL3, GADD45A, CALML3, CASP1, SBDS, MT2A, SERPINB13, CDH13, SPRY2, RNF217, ETS1, C7orf57, INPP4B, HNRNPA1P33, MTSS1, SLC20A1, PDPN, LGALS1, SERPINB7,
LAMA3, UBA6, CARD10, UNGP3, AVPI1, CAB39, HMGA2, PTPRK, DSG3, FOLR3, HAS2, CH507-42P11.2, GJB4, MAP1LC3B, CHIC2, CAMSAP2, CXCL3, TRAF3IP2, NTF4, PPP4R4, CYP27B1, RAET1G, AP3S1, PLK2, MREG,
SQOR, TRIP6, SERPINB12, TNF, PTHLH, AC009133.22, RP11-50D9.4, BCAR3, ZNF165, BMP2, SPHK1, CITED4, SMCO2, BLOC1S2, ARL4D, RAP2B, PITPNB, CTSV, GCNT4, NET1, B3GNT2, SLK, CCL20, TGFBR2, HOXD10,
KRT9, PDCD1LG2, KCTD1, RUNX2, TRIM29, GPX3, IFNA1, AC007041.2, RBM43P1, PYROXD1, KLHL2, FAM25C, IL23A, CRCT1, PTPN12, DERA, ADORA2B, FXYD5, N4BP1, KRT16P4, KIAA1549L, DUSP14, CA2, CDK7, CPA6
